MMD (Homo sapiens): relations recorded in curated interaction databases

MMD interacts with AGTRAP (IntAct/BioGRID) [PMID 32296183]; ARL13B (IntAct/BioGRID) [PMID 32296183]; ATP13A1 (IntAct/BioGRID) [PMID 32296183]; C4orf3 (IntAct/BioGRID) [PMID 32296183]; CUL1 (BioGRID) [PMID 33549845]; CYP4F2 (IntAct/BioGRID) [PMID 32296183]; ELAVL1 (BioGRID) [PMID 19322201]; EMC6 (IntAct/BioGRID) [PMID 32296183]; FAM209A (IntAct/BioGRID) [PMID 32296183]; FBXO2 (BioGRID) [PMID 33549845]; GAST (IntAct/BioGRID) [PMID 32296183]; GPR152 (IntAct/BioGRID) [PMID 32296183]; GPX8 (IntAct/BioGRID) [PMID 32296183]; MS4A1 (IntAct/BioGRID) [PMID 32296183]; OCIAD1 (IntAct/BioGRID) [PMID 32296183]; PDE4D (BioGRID) [PMID 33549845]; PLEKHO1 (IntAct/BioGRID) [PMID 32296183]; SELENOK (IntAct/BioGRID) [PMID 32296183]; SFXN1 (IntAct/BioGRID) [PMID 32296183]; TMEM203 (IntAct/BioGRID) [PMID 32296183]; TMEM42 (IntAct/BioGRID) [PMID 32296183]; TMEM60 (IntAct/BioGRID) [PMID 32296183]; TNIP2 (BioGRID) [PMID 27609421]; YIPF6 (IntAct/BioGRID) [PMID 32296183].